# Lgr4

Organism: Mus musculus
Source: miEAA, miRTarBase mature

microRNAs (3):
mmu-miR-297a-5p, mmu-miR-340-5p, mmu-miR-34b-5p
